# CHRAC (GO:0008623)

Organism: Homo sapiens
Source: miEAA, GO Annotations indirect mature

microRNAs (90):
- hsa-miR-6742-3p
- hsa-miR-99b-5p
- hsa-miR-1200
- hsa-miR-744-5p
- hsa-miR-544b
- hsa-miR-6768-3p
- hsa-miR-6720-5p
- hsa-miR-877-3p
- hsa-miR-3667-5p
- hsa-miR-493-5p
- hsa-miR-92a-3p
- hsa-miR-500a-3p
- hsa-miR-8085
- hsa-miR-6849-3p
- hsa-miR-2909
- hsa-miR-8061
- hsa-miR-4511
- hsa-miR-583
- hsa-miR-4760-5p
- hsa-miR-375-3p
- hsa-miR-3133
- hsa-miR-144-3p
- hsa-miR-558
- hsa-miR-92b-3p
- hsa-miR-6731-5p
- hsa-miR-767-5p
- hsa-miR-4487
- hsa-miR-7-5p
- hsa-miR-606
- hsa-miR-2392
- hsa-miR-4753-5p
- hsa-miR-4324
- hsa-miR-8070
- hsa-miR-103a-3p
- hsa-miR-766-3p
- hsa-miR-378a-5p
- hsa-miR-299-5p
- hsa-let-7g-3p
- hsa-miR-219a-2-3p
- hsa-miR-155-5p
- hsa-miR-98-5p
- hsa-miR-3162-5p
- hsa-miR-4701-3p
- hsa-let-7b-5p
- hsa-miR-153-3p
- hsa-miR-6760-5p
- hsa-miR-4756-3p
- hsa-miR-4793-3p
- hsa-miR-4679
- hsa-miR-6776-5p
- hsa-miR-373-3p
- hsa-miR-8069
- hsa-miR-145-3p
- hsa-miR-151a-5p
- hsa-miR-6512-3p
- hsa-miR-661
- hsa-miR-3160-3p
- hsa-miR-363-3p
- hsa-miR-1262
- hsa-miR-376a-5p
- hsa-miR-25-3p
- hsa-miR-99a-5p
- hsa-miR-1-3p
- hsa-miR-186-5p
- hsa-miR-219b-3p
- hsa-miR-5192
- hsa-miR-107
- hsa-miR-367-3p
- hsa-miR-18a-3p
- hsa-miR-542-3p
- hsa-miR-508-5p
- hsa-miR-4709-3p
- hsa-miR-3605-5p
- hsa-miR-100-5p
- hsa-let-7c-3p
- hsa-miR-26b-5p
- hsa-miR-124-3p
- hsa-miR-4311
- hsa-miR-3185
- hsa-miR-1321
- hsa-miR-101-3p
- hsa-miR-1276
- hsa-miR-32-5p
- hsa-miR-3145-3p
- hsa-let-7a-2-3p
- hsa-miR-6736-5p
- hsa-miR-424-5p
- hsa-miR-7703
- hsa-miR-4756-5p
- hsa-miR-4739
